Organism: Arabidopsis thaliana
Source: Gene Ontology annotations
Aspect: biological process
Evidence codes: IBA biological aspect of ancestor; IEA electronic annotation; IMP mutant phenotype; ISS sequence or structural similarity

Genes annotated directly (5):
- MOS7 (nuclear pore complex protein-like protein): acts upstream of or within, IMP PMID:19700630 | involved in, IBA
- NMD3 (nonsense-mediated mRNA decay NMD3 family protein): acts upstream of or within, IMP PMID:22558264
- XPO1B (exportin 1B): involved in, IEA
- HST: involved in, IEA
- XPO1A (exportin 1A): acts upstream of or within, ISS PMID:10652141 | involved in, IEA

Genes annotated directly: involved in, IBA (10):
- AT1G52380 (NUP50 (Nucleoporin 50 kDa) protein)
- AT2G46520 (cellular apoptosis susceptibility protein, putative / importin-alpha re-exporter)
- AT3G07090 (PPPDE putative thiol peptidase family protein)
- AT3G15970 (NUP50 (Nucleoporin 50 kDa) protein)
- AT3G17340 (ARM repeat superfamily protein)
- RAN-1 (RAS-related nuclear protein-1)
- RAN2 (RAS-related GTP-binding nuclear protein 2)
- RAN3 (RAN GTPase 3)
- RAN4 (ras-related nuclear protein 4)
- SAR1

GO term: protein export from nucleus
The directed movement of a protein from the nucleus into the cytoplasm.
Identifier: GO:0006611
Synonyms: protein export from cell nucleus; protein export out of nucleus; protein transport from nucleus to cytoplasm; protein-nucleus export
Parent terms: is a intracellular protein transport; is a nuclear export
